MGI Mouse Phenotype Associations 2023
Organism: Mus musculus (genes given as human orthologs)
Source: Harmonizome
Observed phenotypes of transgenic mice collected from mouse phenotyping studies

axial mesoderm hypoplasia: PITX2
  underdevelopment or reduced size, usually due to a reduced number of cells, of the part of the middle of the three primary germ layers of the embryo which includes the prechordal mesoderm and the chordamesoderm and gives rise to the prechordal plate and to the notochord (Mammalian Phenotype Ontology, MP_0012273)
increased lysosomal enzyme secretion: GNPTAB, HPS1, HPS4, M6PR, NAGPA
  production or secretion of glycoprotein hydrolytic enzymes is increased compared to normal (Mammalian Phenotype Ontology, MP_0003174)
increased axial mesoderm size: DRAP1, FGFR1, PLPP3, TCF7L1
  greater than average size of the part of the middle of the three primary germ layers of the embryo which includes the prechordal mesoderm and the chordamesoderm and gives rise to the prechordal plate and to the notochord (Mammalian Phenotype Ontology, MP_0012274)
increased neuroblastoma incidence: HTATIP2
  greater than the expected number of a malignant neoplasm characterized by immature nerve cells of embryonic type, occurring in a specific population in a given time period (Mammalian Phenotype Ontology, MP_0002039)
ocular albinism: BLOC1S6, MITF, OCA2, SLC24A5, TYR
increased tumor necrosis factor (ligand) superfamily member 11 level: ABCB4, TNFAIP3
  increase in the amount of TNF superfamily member 11 protein (Medical Subject Headings)
epidermal necrosis: ANKRD1, FAS, RELA, SLC27A4, SMN2, TTC7A
  morphological changes resulting from pathological death of the epidermal layer of skin; usually due to irreversible damage (Mammalian Phenotype Ontology, MP_0001220)
lymph node necrosis: FAS, PRF1, RIPK1
  morphological changes resulting from pathological death of some or all lymph node tissue; usually due to irreversible damage (Medical Subject Headings)
decreased brain iron level: IREB2
  reduction in the amount of iron present in the brain tissue (Medical Subject Headings)
abnormal peptide metabolism: ST8SIA3
  any anomaly in the chemical reactions and pathways involving a peptide, including metabolic, catabolic and biosynthetic processes (Medical Subject Headings)
abnormal DNA-templated transcription: YARS1
  any anomaly in the cellular synthesis of RNA on a template of DNA (Medical Subject Headings)
abnormal CD4-positive, CD25-positive, alpha-beta regulatory T cell morphology: CARD11, FOXP3, MAP3K14, TOX
  A structural anomaly of a CD4-positive, CD25-positive, alpha-beta T cell. These cells are regulatory T cells. (Human Phenotype Ontology, HP_0030334)
absent regulatory T cells: FOXP3
  absence of the specialized subpopulation of T cells that act to suppress activation of the immune system and thus maintain immune system homeostasis and prevent pathological self-reactivity (Mammalian Phenotype Ontology, MP_0004975)
mortality/aging: DDX19B, LBX2, PDK1, SCGN, TRPM3, ZFP92
decreased susceptibility to Picornaviridae infection induced morbidity/mortality: NFKB1, OASL, PELI3, TRIM13, UGGT1
  decreased likelihood that an organism will display the expected moribund state caused by a Picornaviridae infection or from components of or toxins produced by a virus from this Family (Medical Subject Headings)
decreased susceptibility to infection induced morbidity/mortality: RHBDF2, THOP1, UCP2
  reduced likelihood that an organism will display the expected moribund state caused by a pathogenic invasion or from components of or toxins produced by pathogens (Mammalian Phenotype Ontology, MP_0009786)
abnormal xenobiotic induced morbidity/mortality: ST3GAL5
  any anomaly in induction of a diseased state or death caused by a foreign compound (Mammalian Phenotype Ontology, MP_0009765)
decreased susceptibility to Coronaviridae infection induced morbidity/mortality: DPP4, FGL2, KCTD9, PLA2G2D, PSG9
  decreased likelihood that an organism will display the expected moribund state caused by a Coronaviridae infection or from components of or toxins produced by a virus from this Family (Medical Subject Headings)
increased susceptibility to viral infection induced morbidity/mortality: LRRC8E, PRF1, RNF115, SNRNP40, TYK2
  increased likelihood that an organism will display the expected moribund state caused by a viral invasion or from components of or toxins produced by a virus (Mammalian Phenotype Ontology, MP_0009791)
decreased susceptibility to Orthomyxoviridae infection induced morbidity/mortality: HAVCR2, IGDCC4, NCR1, TMPRSS2
  decreased likelihood that an organism will display the expected moribund state caused by an Orthomyxoviridae infection or from components of or toxins produced by a virus from this Family (Medical Subject Headings)
abnormal susceptibility to infection induced morbidity/mortality: MPEG1
  differences from the expected moribund state caused by a pathogenic invasion or from components of or toxins produced by pathogens (Medical Subject Headings)
abnormal regulatory T cell number: NCKAP1L, SELL, ZAP70
  deviation from the average count of the specialized subpopulation of T cells that act to suppress activation of the immune system and thus maintain immune system homeostasis and prevent pathological self-reactivity (Mammalian Phenotype Ontology, MP_0004972)
abnormal dermis reticular layer collagen network: FBN1, P3H1
  an anomaly in the amount or arrangement of the criss-crossing collagen fibers that form a strong elastic network normally arranged in parallel to the surface of the skin (Mammalian Phenotype Ontology, MP_0009826)
decreased circulating glucocorticoid level: GAL
  less than normal blood concentration of the corticosteroids regulating carbohydrate metabolism and exhibiting anti-inflammatory activity (Mammalian Phenotype Ontology, MP_0003368)
decreased memory CD4-positive, CD25-positive, alpha-beta regulatory T cell number: DUOXA2, GMDS
  reduction in the number of the CD4+, CD25+ alpha-beta regulatory T cells with a CD44+ CD62L- memory phenotype (Medical Subject Headings)
abnormal CD4-positive, CD25-positive, alpha-beta regulatory T cell number: COLGALT2
  any anomaly in the number of the CD4-positive, CD25-positive T cell subset which regulates overall immune responses as well as the responses of other T cell subsets through direct cell-cell contact and cytokine release (Mammalian Phenotype Ontology, MP_0012773)
abnormal spleen follicular dendritic cell network: LTB, NFKB2, TNF, TRADD
  any structural anomaly of the enmeshed group of antigen presenting cells with extensive dendritic processes in the spleen B cell follicle that present antigen to B cells during an immune response (Mammalian Phenotype Ontology, MP_0008473)
increased susceptibility to Paramyxoviridae infection induced morbidity/mortality: IFNAR1
  increased likelihood that an organism will display the expected moribund state caused by a Paramyxoviridae infection or from components of or toxins produced by a virus from this Family (Medical Subject Headings)
decreased susceptibility to viral infection induced morbidity/mortality: RNF115, ZFYVE1
  reduced likelihood that an organism will display the expected moribund state caused by a viral invasion or from components of or toxins produced by a virus (Mammalian Phenotype Ontology, MP_0009790)
decreased susceptibility to colitis induced morbidity/mortality: ATP5IF1, GPR35, MUC4, TPSG1
  reduced likelihood that an organism will display the expected moribund state caused by colitis upon treatment of an organism with intestinal inflammation agents such as dextran sodium sulfate (DSS) (Medical Subject Headings)
